Organism: Nakaseomyces glabratus CBS 138
Source: Gene Ontology annotations
Aspect: biological process
Evidence codes: IEA electronic annotation

Genes annotated directly: acts upstream of or within, IEA (5):
- CAGL0E06182g
- CAGL0E05720g
- CAGL0I07029g
- CAGL0C01903g
- CAGL0F05797g

Further genes annotated to more specific terms (22):
- CAGL0J11638g
- CAGL0M09559g
- CAGL0L09823g
- CAGL0H07535g
- CAGL0K11440g
- HHT3
- CAGL0J08888g
- CAGL0D02684g
- CAGL0I08899g
- CAGL0L04136g
- CAGL0I02288g
- CAGL0M07898g
- CAGL0I02464g
- HHT1 (histone H3)
- TOP2 (DNA topoisomerase 2)
- CAGL0G09889g
- KAR3 (Kar3p)
- CAGL0H09438g
- CAGL0D04620g
- CAGL0I09064g
- HHT2 (histone H3)
- VIP1 (inositol polyphosphate kinase VIP1)

GO term: mitotic sister chromatid segregation
The cell cycle process in which replicated homologous chromosomes are organized and then physically separated and apportioned to two sets during the mitotic cell cycle. Each replicated chromosome, composed of two sister chromatids, aligns at the cell equator, paired with its homologous partner. One homolog of each morphologic type goes into each of the resulting chromosome sets.
Identifier: GO:0000070
Synonyms: mitotic chromosome segregation
Parent terms: is a sister chromatid segregation; is a mitotic cell cycle process; part of mitotic nuclear division
Child terms with annotated genes: mitotic spindle elongation (4); mitotic chromosome condensation (3); mitotic metaphase chromosome alignment (14); mitotic sister chromatid separation (2); mitotic spindle assembly (7)
